Gene set: glycophagy
Species: Homo sapiens
Database: Harmonizome dataset GO Biological Process Annotations 2025
Link: http://amigo.geneontology.org/amigo/term/GO:0061723
Set type: biological process
Association: gene-biological process associations from curated gene annotations
Measurement: association by literature curation

Genes (10):
ATG12, ATG2A, ATG2B, ATG3, RB1CC1, STBD1, WDR45, WDR45B, WIPI1, WIPI2
